Organism: Homo sapiens
Source: ChEA3 tissue library, adipose
Content: genes co-expressed with the factor in samples of this tissue

Co-expressed genes (300):
MROH7, ABHD12B, HHLA1, MAS1, SLC35E3, NOS1, ZNF556, CA5A, SCGB3A2, GABRP, ATXN3, LRRK1, AL023806.1, CYSLTR1, HHLA2, FSIP2, CALB1, SULT1B1, ATP9B, REXO1L1P, MAB21L3, CFAP74, TMEM182, RP11-153I24.5, RP5-1000K24.2,
OPHN1, CFAP54, SFTPB, RNFT2, TMEM212, SH2D3A, HELB, AL356289.1, OLA1P3, C4orf36, ASTN2, FRK, MTCO1P1, KPNA5, HRG, ZNF620, UTS2B, C12orf76, RP11-240B13.2, CFAP92, PTCHD1, ORC4, PCSK5, CRX, KCNA7,
C13orf42, UNC80, ITIH6, NIBAN3, SGSM1, ADGRF1, HAMP, RP11-566K19.12, MIPOL1, CCDC125, MCF2L2, PGM5P2, MUC17, PCDH11Y, RHBG, LRTOMT, ADAMTSL3, ACBD7, HAP1, IYD, NEDD4, SLC27A5, PTGES3L, ZNF519, PARP15,
RIMS2, SRRM1P3, ZKSCAN3, ZNF554, ANKRD36BP2, SPC25, AC009299.4, AGBL4, FUT3, OR7D2, CATSPERG, NADSYN1, MAST1, GOLGA6L1, MYT1L, TMEM45A, ZNF793, PCDH11X, RP11-231P20.2, STK33, TBC1D8B, RASEF, GPR82, PACRGL, MOBP,
STRC, FAM228B, HERC2P8, HERC2P5, AL354828.1, HMGB1P39, ANKLE1, CHRNB4, WFDC1, NPAP1, CASP14, P2RX5-TAX1BP3, RP11-624J6.2, CFAP97D1, CYP2B6, ADAM3A, OR7E94P, C2CD3, GSG1, L2HGDH, RP11-169L17.3, ZNF716, KCNJ6, RP1L1, FTO,
CEACAM22P, RPAP2, AC110926.4, PLEKHD1, AGBL1, LINC02898, ST8SIA5, SLCO1A2, CCDC150, SLC13A5, BLOC1S6, XKR9, FAM169BP, TNFRSF9, AP005901.1, MORC4, FAM241A, SLC9A4, SULT2A1, ZNF665, RP11-153M7.3, DPYSL5, SLC6A20, OR4A14P, GOLGA6L7,
CYP8B1, TCF23, ZNF774, GABRB2, HYKK, BCL2L14, MDS2, DCDC1, WDPCP, SLC26A8, RP11-526A4.1, DAND5, FAR2P1, MPIG6B, RP11-432M8.5, CDHR4, C2orf81, DUOX2, ZC3H11D, CACNG8, FAM227A, CTB-134H23.3, KIAA1328, KIF6, NCMAP,
GNRHR2, IGHVII-30-43, GFI1B, SLC44A3-AS1, MAP3K15, IZUMO2, MTND5P32, SLC5A5, SCN2B, LPO, ERVW-2, RP11-382D8.5, SLC19A4P, KCNK10, VWA3B, TERB1, LRRC57, UPB1, DAO, CYB5R5, SPIRE2, ELOCP33, VSIG1, MORN3, GABRQ,
MTND5P35, LPAL2, HTR1D, RPS6P20, KYNU, LMX1B, IDO2, CHST9, RP11-455G16.1, STMND1, CTD-2311M21.2, RP11-331G2.6, TSPAN10, HYDIN, RSPH10B2, COX6B2, LDHBP1, NPAP1P4, ZC3H12D, TBC1D32, UGT3A1, RPS6KA5, ZNF670-ZNF695, TMEM52B, KIR3DX1,
ZNF713, CYP3A5, NOS2P3, PRR23B, BCL2L15, FAM221B, LIN28A, TMEM116, SFT2D2, AC092933.4, POU5F1, C10orf71, IRGM, ZNF365, PRR20C, MUC12, SLC28A2, INTU, PRR30, MTND5P19, REL, C4BPB, CCDC122, AL354828.2, CTC-539A10.7,
HTN3, GNG4, PEX26, PROM2, KLF2P4, ZFP42, AP1S3, PRR19, TLCD3B, SLC2A11, NPAP1P6, AC012513.4, ODF2L, MUCL3, ATP10B, ZDHHC22, KLHL33, SHISA9, GYG2P1, PDE4C, FAM47E, SPATA31A7, PLEKHS1, WTIP, KIR3DL2,
HYPK, RPL39L, ADGRG4, SPIB, TEX9, TFAP2D, PDE6A, GPR12, MED15P9, MTCO1P25, PCDHA9, SPATA31D1, DNAH2, KLK10, GOLGA6L6, NAT16, CTD-2521M24.4, ORC6, TUBB4A, MTRFR, MUC3A, ADAM29, CDC20B, DSG3, C5AR2

Transcription factor: POU2AF1 (POU class 2 homeobox associating factor 1)
